Organism: Sus scrofa
Source: Gene Ontology annotations
Aspect: molecular function
Evidence codes: IEA electronic annotation

Genes annotated directly (1):
- PSAP (prosaposin): enables, IEA

GO term: ganglioside GM3 binding
Binding to ganglioside GM3.
Identifier: GO:1905575
Parent terms: is a monocarboxylic acid binding; is a ganglioside binding
